Set: zonal layer of SC
Species: Mus musculus
Database: Enrichr library Allen Brain Atlas
Set type: genes expressed above or below the brain average in a brain structure
Resource: http://www.brain-map.org/

Up-regulated or higher (301):
Zfp503, C10ORF128, Tmtc4, Zfp846, Ciita, Trpv2, Serpina7, Cavin1, OR1L6, Oplah, Agxt2, Agmo, Celsr1, S100a6, LOC102723903, Pms1, Ms4a8a, Krt36, Hlf, Cyth4, Depdc1b, Or4n5, Myocd, Cxcl2, Rbl1,
Ankk1, Clec12a, Tes, Ms4a3, Slc11a1, Minpp1, Nubpl, Fcgbp, Casq1, Fam72a, Prelid2, SLFN12L, Ppara, CXORF23, Ca5b, RNASET2, Klkb1, Rhcg, Commd2, Slc6a12, Tigd2, Hgd, Tnfrsf11a, Gnb1l, Or4q3,
Ube2t, Nr0b1, Or2v2, Agr2, Tbpl2, Gabrr1, Fat4, Prkag3, OR13C8, Fgfr3, VN1R4, Or10p1, Prss27, Adam28, Il1f10, Pim3, Slamf1, Pygl, Notch3, Rad1, Lcn6, Smarca4, Ifitm3, Crygd, Lamc2,
Papln, Hnf1a, Xrcc3, TRIM6-TRIM34, Dclre1c, Casp8, C9ORF85, Bpifb6, Cd209b, Dio1, Mrc1, Prpf40b, Prdm6, Sema4c, Nr1h3, KIAA0040, Mat1a, Cop1, C1qb, Gale, Pawr, Adh4, Btnl9, Alas2, Adap2,
Cxxc4, Mynn, ZNF558, Npm3, Pla2g2e, Zfp64, Mei4, Cyb5r2, Tnfrsf13c, Cacna2d4, Ubl4b, Dsg4, Sox17, Aloxe3, Frem2, Nlrc3, Marchf9, Zfpm2, Hscb, Lims2, Lrfn3, Prg2, Sec61b, Spopl, Tlcd2,
Nhej1, Fgfrl1, Lcn2, Fgf8, Or1b1, Or51i2, S100a8, Pgpep1l, SAA2-SAA4, Dlx4, Fancc, Ddo, Gpr161, Icam1, Atp7b, OR3A3, Angpt4, Fbxl7, Neurl2, Adgrf4, Clu, Gatc, Slc22a6, Dnajc5g, Gpr55,
Tnfrsf14, Enam, Thbd, Sycp2, Nherf4, Mmp14, Six5, Tceal7, Gabrr2, Krtap15-1, Usp51, Lyz1, Otub2, Barhl1, Rptn, Gpr33, Amhr2, Id3, Ntsr2, Tex11, Rgs13, Rnf144a, Atf7, SLCO1B3, Pygm,
Iqcf5, Slc14a2, Elmod2, Tox, Nedd9, Dydc1, Kremen2, HIST2H3A, Tmbim4, Hpx, Slmap, Gdf15, Hnf4g, Gys2, CXORF65, Pkhd1l1, Vezf1, Ccin, Lsm12, C2ORF61, Sephs1, C4ORF36, Shbg, Pabpc4l, Twist2,
Gc, Prss50, Btn2a2, Cercam, Sox14, Abcc4, Msr1, Fbxl12, Cplx3, Sgcg, Nkg7, Meox2, Polr2c, Or56a4, Cd93, OR8H1, Yes1, Cxcl14, Ugt3a1, Inpp5d, Tgs1, Adcy8, Atf1, Samd11, C17ORF53,
Parp12, Or9a2, Btla, Nfkb2, Vax1, Ebf2, Traf4, Stx3, Il17d, Trem1, Stag2, Cdh1, Slc39a11, Nrm, Igfals, Or6n1, Rnase13, Zfp74, Gtf3a, Arhgap29, Fcgrt, Il20rb, Igsf1, Tent4b, C10ORF2,
Hemk1, Slc7a11, Astl, Mei1, Adam29, Fcer2a, Kat2b, Or2ag1, Slc26a1, Pilra, Myom1, F8, Slc16a3, Cidea, Pla2g1b, Ubqln2, Ttk, Prps1l1, Edn1, Tmprss11a, Cecr2, Aldh3a1, Cdk2, C2cd4c, Lman1l,
Fgfbp1, Gpat3, Cenpp, Angptl7, Srd5a1, Litaf, Pole, Tbx22, Wdr73, Pnlip, Smc4, Pigc, Kcnd1, Uba1, Reg4, Dnhd1, Serpina11, Scn9a, Mrgprx3-ps, Mybl1, Slc10a1, Rnf111, Slc22a8, Ggcx, Msl3,
Klrg2

Down-regulated or lower (300):
Abcd4, Abhd3, Abraxas2, Acads, Adam11, Adcy5, Adrm1, Agfg2, Agpat4, Aimp2, Akap8, Alg2, Als2, Ankmy2, Anln, Apbb2, Apom, Arhgap36, Arhgdia, Arhgdig, Ascc2, Ascc3, Atp5pb, Rad54l, B3gnt8,
Bag2, Bahcc1, Bbox1, Bbs7, Bfar, Bhlha15, Bid, Bpnt2, C14ORF37, C17ORF70, C19ORF47, C1qbp, Cab39l, Cacng4, Cacng5, Calb2, Capza1, Cbx5, Cby3, Ccdc137, Ccl19, Cd8b1, Cd99l2, Cdc34, Cdc42ep1,
Cep120, Cfap68, Chchd5, Cisd2, Cltb, Cnot1, Cntn1, Col2a1, Col4a2, Comt, Comtd1, Copa, Cpsf3, Crtc2, Cxcl16, Cyp51, Dad1, Dbnl, Ddah2, Dgkq, Dhcr7, Dhrs11, Dhrs13, Dhrs7, Dlk1,
Dnaja4, Dnajb4, Dpm3, Dyrk1a, Eno4, Epm2aip1, Eps15l1, Ercc4, Fabp5, Fam120b, Fam162a, Fam199x, Fbxl4, Fdps, Fhad1, Foxb1, Foxi1, Frmd4a, Ftsj3, Fzd8, Fzr1, Get1, Glo1, Gls, Gmfb,
Gmps, Gnaz, Gng11, Gpr137, Gpr37, Gpr45, Gpr85, Gstz1, Gtf2h2, Gtf3c2, Gtf3c5, Gtf3c6, Hacd1, Haus8, Hax1, Hdac6, Heatr1, Hlcs, Hpcal1, Idnk, Ift52, Ikbkb, Ilkap, Impa2, Ints1,
Ipo13, Iscu, Jkamp, Jmjd8, Kcnj13, Kcnv2, Kctd9, Klhl15, Krtcap2, Kti12, L2hgdh, Lag3, Larp1, Lcmt1, Ldhd, Lgals8, Lig1, Lmo7, Mapk9, Mapkap1, Marchf2, Marco, Mcrs1, Med27, Mep1a,
Mepe, Mettl6, Mical2, Mkrn1, Morc3, Mpnd, Mreg, Mrpl32, Mrpl39, Mrps12, Mrps2, Mrps22, Mrps23, Mrps28, Msl1, Msx2, mt-Nd3, Naa16, NAT6, Ncstn, Ndufaf1, Negr1, Nfkbie, Ngdn, Nit2,
Noc3l, Nol11, Nol3, Nsfl1c, Nsun5, Nucb2, Nudt1, Nudt21, Odf2l, Olfml2b, Omg, Osgin1, Ostc, P4ha2, Paics, Pak3, Pam16, Pcdh17, Pcmtd1, Pcyt1b, Pex14, Pfdn2, Pglyrp2, Pgrmc2, Phospho2,
Plbd1, Pnpo, Poc5, Pofut2, Polr2b, Polr3c, Polr3e, Ppcs, Ppp2r2b, Prelid3b, Prmt2, Ptgr2, Pttg1ip, Rabl2, Radil, Rala, Ranbp10, Rbm11, Rcsd1, Ret, Retreg1, Rfk, Rin2, Riox2, Rpl18a,
Rps12, Rps13, Rtl5, Sbsn, Scand1, Scarb1, Scrib, Septin4, Sfrp2, Sh3glb2, Slbp, Slc16a4, Slc26a8, Slc30a9, Slc33a1, Slc35b2, Slc41a3, Slc45a1, Slc5a3, Slc6a9, Smg5, Snrnp27, Snrpd2, Snx8, Spry1,
Spryd4, Srbd1, Ssr4, Suv39h2, Syt4, Tbck, Tbrg4, Tbxas1, Tcta, Tfcp2, Tfpt, Thoc3, Tmed4, Tmem186, Tmem35a, Tmem63a, Tmem9b, Tmlhe, Top3b, Tpp2, Tppp3, Trappc2l, Trappc5, Trpc4ap, Ttc12,
Tubb4a, Txndc5, Ubxn11, Use1, Uso1, Usp16, Usp48, Utp6, Vat1, Vcp, Vps16, Vps37c, Vps54, Vps72, Wdr18, Wdr43, Wipf1, Xrcc6, Zdhhc20, Zfp410, Zfp521, Zfp654, Zmat5, ZNF764, Zxdc
